Organism: Rattus norvegicus
Source: Rat Genome Database disease ontology annotations
Evidence codes: ISO sequence orthology

Genes annotated directly (1):
- Hoxb13 (homeo box B13): ISO from CTD; ISO from OMIM; ISO from ClinVar PMID:22781434

Disease: Prostate Cancer, Hereditary, 9
Identifier: DOID:9003452
Synonyms: HOXB13-RELATED CONDITION; HPC9
Parent terms: is a Familial Prostate Cancer
